Organism: Rattus norvegicus
Source: Gene Ontology annotations
Aspect: biological process
Evidence codes: IDA direct assay; IEA electronic annotation; IEP expression pattern; IMP mutant phenotype; ISO sequence orthology; ISS sequence or structural similarity

Genes annotated directly (66):
- Aanat (aralkylamine N-acetyltransferase): involved in, IEP PMID:16282194
- Actg1 (actin, gamma 1): involved in, IEP PMID:8476030
- Actg1l1 (actin, gamma 1 like 1): involved in, IEP PMID:8476030
- Amelx (amelogenin, X-linked): involved in, IEP PMID:15721149
- Anxa5 (annexin A5): involved in, IDA PMID:8362244
- Anxa7 (annexin A7): involved in, IDA PMID:12526883
- Apobec1 (apolipoprotein B mRNA editing enzyme catalytic subunit 1): involved in, IDA PMID:11027667
- Aqp2 (aquaporin 2): involved in, IEP PMID:19138132
- Bad (BCL2-associated agonist of cell death): involved in, IEP PMID:17663748
- Cacng2: involved in, IEP PMID:21256931
- Capn3 (calpain 3): involved in, IDA PMID:11904300; IEA
- Casr (calcium-sensing receptor): involved in, IEP PMID:20431039
- Ccnd1 (cyclin D1): involved in, IEP PMID:7980531
- Clcnka (chloride voltage-gated channel Ka): involved in, IEP PMID:7814604
- Cyp27b1 (cytochrome P450, family 27, subfamily b, polypeptide 1): involved in, IEP PMID:8333523
- Cyp2b1 (cytochrome P450, family 2, subfamily b, polypeptide 1): involved in, IEP PMID:10454523
- Cyp2b2 (cytochrome P450, family 2, subfamily b, polypeptide 2): involved in, IEP PMID:10454523
- Dusp1 (dual specificity phosphatase 1): involved in, IEP PMID:11423551
- Egfr (epidermal growth factor receptor): involved in, IMP PMID:15950968
- Entpd6 (ectonucleoside triphosphate diphosphohydrolase 6): involved in, IDA PMID:11042118
- Ep300 (EP300 lysine acetyltransferase): involved in, IMP PMID:16000154
- Gdi1 (GDP dissociation inhibitor 1): involved in, IDA PMID:12426384
- Gipr (gastric inhibitory polypeptide receptor): involved in, IMP PMID:9705086
- Grin1 (glutamate ionotropic receptor NMDA type subunit 1): involved in, IEP PMID:19761817
- Grin2a (glutamate ionotropic receptor NMDA type subunit 2A): involved in, IEP PMID:19761817
- Grin2b (glutamate ionotropic receptor NMDA type subunit 2B): involved in, IEP PMID:19761817
- Hcn1 (hyperpolarization-activated cyclic nucleotide-gated potassium channel 1): involved in, IDA PMID:19008224
- Hnrnpd (heterogeneous nuclear ribonucleoprotein D): involved in, IDA PMID:18583400
- Hsd3b1 (hydroxy-delta-5-steroid dehydrogenase, 3 beta- and steroid delta-isomerase 1): involved in, IEP PMID:16472573
- Il6 (interleukin 6): involved in, IEP PMID:15845578
- Itpka (inositol-trisphosphate 3-kinase A): involved in, ISS; IEA; ISO
- Kcnma1 (potassium calcium-activated channel subfamily M alpha 1): involved in, IDA PMID:15111404; ISO
- Kcnmb1 (potassium calcium-activated channel subfamily M regulatory beta subunit 1): involved in, IDA PMID:9888999
- Lipc (lipase C, hepatic type): involved in, IEP PMID:9480878
- Mfn1 (mitofusin 1): involved in, IEP PMID:25308841; IEA
- Mfn2 (mitofusin 2): involved in, IEP PMID:25308841; IEA
- Mgp (matrix Gla protein): involved in, IEP PMID:11062022
- mt-Cytb (cytochrome b, mitochondrial): involved in, IDA PMID:2313294
- Mttp (microsomal triglyceride transfer protein): involved in, IEP PMID:16651714
- Nppb (natriuretic peptide B): involved in, IEP PMID:17332063
- Nr3c1 (nuclear receptor subfamily 3, group C, member 1): involved in, IEP PMID:22142627
- P2rx5 (purinergic receptor P2X 5): involved in, IDA PMID:12237343
- Pcdh15 (protocadherin related 15): involved in, IDA PMID:19008224
- Pcsk1 (proprotein convertase subtilisin/kexin type 1): involved in, IEP PMID:9556596
- Pde1c (phosphodiesterase 1C): acts upstream of or within, IDA PMID:7568196
- Pebp1 (phosphatidylethanolamine binding protein 1): involved in, IEP PMID:10622376
- Penk (proenkephalin): involved in, IEP PMID:10426412
- Pla2g4a (phospholipase A2 group 4A): involved in, IMP PMID:16828086
- Plcd1 (phospholipase C, delta 1): involved in, IMP PMID:10473563
- Ppp3ca (protein phosphatase 3 catalytic subunit alpha): involved in, ISS; ISO
- Ptges (prostaglandin E synthase): involved in, IEP PMID:16598755
- Ptk2b (protein tyrosine kinase 2 beta): involved in, IEP PMID:16120467; IEP PMID:16945503
- Ranbp1 (RAN binding protein 1): involved in, IEP PMID:18667152
- Ranbp1l1 (RAN binding protein 1 like 1): involved in, IEP PMID:18667152
- Ryr2 (ryanodine receptor 2): involved in, IDA PMID:17027851
- Sdc1 (syndecan 1): involved in, IEP PMID:12135485
- Slc6a1 (solute carrier family 6 member 1): involved in, IEP PMID:15778221
- Sparc (secreted protein acidic and cysteine rich): involved in, IEP PMID:11897705
- Syt1 (synaptotagmin 1): involved in, IDA PMID:18508778
- Syt3 (synaptotagmin 3): involved in, IDA PMID:18508778
- Tnnt2 (troponin T2, cardiac type): involved in, ISS; ISO
- Tph2 (tryptophan hydroxylase 2): involved in, IEP PMID:17868301
- Trpv6 (transient receptor potential cation channel, subfamily V, member 6): involved in, ISS; ISO
- Tshb (thyroid stimulating hormone subunit beta): involved in, IEP PMID:9587629
- Txnip (thioredoxin interacting protein): involved in, IEP PMID:11579135
- Vdr (vitamin D receptor): involved in, IEP PMID:20181667

Genes annotated directly: acts upstream of or within, ISO (8):
- Allc (allantoicase)
- Grxcr1 (glutaredoxin and cysteine rich domain containing 1)
- Htt (huntingtin)
- Lcn6 (lipocalin 6)
- Mnat1 (MNAT1 component of CDK activating kinase)
- P2rx7 (purinergic receptor P2X 7)
- S100a16
- Sucnr1 (succinate receptor 1)

Genes annotated directly: involved in, ISO (14):
Cav1, Adam9, Trpc1, Fga, Pef1, Slc25a12, Fgg, Sec31a, Itpr3, Ttn, Homer1, Anxa11, Vps54, Ahcyl1

Genes annotated directly: involved in, IEA; ISO (8):
Slc25a13 Calm3 Trpc3 Pdcd6 Calm2 Thbs1 Fgb Calm1

Shown not to apply (1):
- D2hgdh (D-2-hydroxyglutarate dehydrogenase): involved in, IDA PMID:15070399

Further genes annotated to more specific terms (89):
- Abcc9 (ATP binding cassette subfamily C member 9)
- Acer1 (alkaline ceramidase 1)
- Adcy8 (adenylate cyclase 8)
- Add1 (adducin 1)
- Adgrv1 (adhesion G protein-coupled receptor V1)
- Ago2 (argonaute RISC catalytic component 2)
- Akap5 (A-kinase anchoring protein 5)
- Akr1c3 (aldo-keto reductase family 1, member C3)
- Alox15 (arachidonate 15-lipoxygenase)
- Alox5ap (arachidonate 5-lipoxygenase activating protein)
- Asph (aspartate-beta-hydroxylase)
- Braf (B-Raf proto-oncogene, serine/threonine kinase)
- Cacybp (calcyclin binding protein)
- Calml3 (calmodulin-like 3)
- Carf
- Chp2 (calcineurin-like EF hand protein 2)
- Clic4 (CLIC family member 4)
- Cpne1 (copine 1)
- Cpne2 (copine 2)
- Cpne3 (copine 3)
- Cpne5 (copine 5)
- Cpne6 (copine 6)
- Cpne7 (copine 7)
- Cpne8 (copine 8)
- Cpne9 (copine family member 9)
- Crhbp (corticotropin releasing hormone binding protein)
- Crp (C-reactive protein)
- Dpep1 (dipeptidase 1)
- Ect2 (epithelial cell transforming 2)
- Edn1 (endothelin 1)
- Eef2k (eukaryotic elongation factor-2 kinase)
- Endog (endonuclease G)
- Flg (filaggrin)
- Fos (Fos proto-oncogene, AP-1 transcription factor subunit)
- Fosb (FosB proto-oncogene, AP-1 transcription factor subunit)
- Fus (Fus RNA binding protein)
- Hpca (hippocalcin)
- Hspa5 (heat shock protein family A (Hsp70) member 5)
- Inhbb (inhibin subunit beta B)
- Iqgap1 (IQ motif containing GTPase activating protein 1)
- Itpkb (inositol-trisphosphate 3-kinase B)
- Itpkc (inositol-trisphosphate 3-kinase C)
- Jun (Jun proto-oncogene, AP-1 transcription factor subunit)
- Junb (JunB proto-oncogene, AP-1 transcription factor subunit)
- Jund (JunD proto-oncogene, AP-1 transcription factor subunit)
- Kcnb1 (potassium voltage-gated channel subfamily B member 1)
- Kcnh1 (potassium voltage-gated channel subfamily H member 1)
- Kcnmb2 (potassium calcium-activated channel subfamily M regulatory beta subunit 2)
- Kcnmb3 (potassium calcium-activated channel subfamily M regulatory beta subunit 3)
- Kcnmb4 (potassium calcium-activated channel subfamily M regulatory beta subunit 4)
- Kcnq2 (potassium voltage-gated channel subfamily Q member 2)
- Kcnq3 (potassium voltage-gated channel subfamily Q member 3)
- Krt10 (keratin 10)
- Lgmn (legumain)
- Mapt (microtubule-associated protein tau)
- Mcoln1 (mucolipin TRP cation channel 1)
- Mef2a (myocyte enhancer factor 2a)
- Mef2c (myocyte enhancer factor 2C)
- Micu1
- Micu2
- Micu3
- Mylk (myosin light chain kinase)
- Ncstn (nicastrin)
- Neurod2 (neuronal differentiation 2)
- Nfatc1 (nuclear factor of activated T-cells 1)
- Nfatc2 (nuclear factor of activated T-cells 2)
- Nfatc3 (nuclear factor of activated T-cells 3)
- Nlgn1 (neuroligin 1)
- Plcg2 (phospholipase C, gamma 2)
- Ppif (peptidylprolyl isomerase F)
- Ppp2ca (protein phosphatase 2 catalytic subunit alpha)
- Prkaa1 (protein kinase AMP-activated catalytic subunit alpha 1)
- Prkaa2 (protein kinase AMP-activated catalytic subunit alpha 2)
- Rasa4 (RAS p21 protein activator 4)
- Rasal1 (RAS protein activator like 1)
- Rasgrp2 (RAS guanyl releasing protein 2)
- Runx2 (RUNX family transcription factor 2)
- Ryr1 (ryanodine receptor 1)
- Scn5a (sodium voltage-gated channel alpha subunit 5)
- Slc25a23 (solute carrier family 25 member 23)
- Slc25a24 (solute carrier family 25 member 24)
- Smpd1 (sphingomyelin phosphodiesterase 1)
- Spag16 (sperm associated antigen 16)
- Stim1 (stromal interaction molecule 1)
- Tjp1 (tight junction protein 1)
- Trpm2 (transient receptor potential cation channel, subfamily M, member 2)
- Tuba1a (tubulin, alpha 1A)
- Wnk1 (WNK lysine deficient protein kinase 1)
- Wnt5a (Wnt family member 5A)

GO term: response to calcium ion
Any process that results in a change in state or activity of a cell or an organism (in terms of movement, secretion, enzyme production, gene expression, etc.) as a result of a calcium ion stimulus.
Identifier: GO:0051592
Synonyms: response to Ca2+ ion
Parent terms: is a response to metal ion
Child terms with annotated genes: detection of calcium ion (12); cellular response to calcium ion (88)
